# sodium:chloride symporter activity

Organism: Homo sapiens
Source: Harmonizome dataset GO Molecular Function Annotations 2023
Set type: molecular function
Association: gene-molecular function associations from curated gene annotations
Measurement: association by literature curation

Catalysis of the transfer of a solute or solutes from one side of a membrane to the other according to the reaction: Na+(out) + Cl-(out) = Na+(in) + Cl-(in). (Gene Ontology, GO_0015378)

Genes (14):
- SLC12A1 (solute carrier family 12 member 1)
- SLC12A2 (solute carrier family 12 member 2)
- SLC12A3 (solute carrier family 12 member 3)
- SLC18A1 (solute carrier family 18 member A1)
- SLC18A2 (solute carrier family 18 member A2)
- SLC6A1 (solute carrier family 6 member 1)
- SLC6A11 (solute carrier family 6 member 11)
- SLC6A12 (solute carrier family 6 member 12)
- SLC6A13 (solute carrier family 6 member 13)
- SLC6A18 (solute carrier family 6 member 18)
- SLC6A2 (solute carrier family 6 member 2)
- SLC6A3 (solute carrier family 6 member 3)
- SLC6A4 (solute carrier family 6 member 4)
- SLC6A6 (solute carrier family 6 member 6)

Link: http://amigo.geneontology.org/amigo/term/GO:0015378
